GOBP_RESPONSE_TO_DEXAMETHASONE
Homo sapiens, MSigDB 2026.2.Hs, GO biological process

response to dexamethasone

Exact source: GO:0071548

Members (31):
- EDN1 (endothelin 1)
- ASS1 (argininosuccinate synthase 1)
- TBX2 (T-box transcription factor 2)
- FECH (ferrochelatase)
- AQP1 (aquaporin 1 (Colton blood group))
- PCK1 (phosphoenolpyruvate carboxykinase 1)
- UCP2 (uncoupling protein 2)
- PIK3CA (phosphatidylinositol-4,5-bisphosphate 3-kinase catalytic subunit alpha)
- USP8 (ubiquitin specific peptidase 8)
- GBA1 (glucosylceramidase beta 1)
- GHSR (growth hormone secretagogue receptor)
- CPS1 (carbamoyl-phosphate synthase 1)
- TFAP4 (transcription factor AP-4)
- FOXO3 (forkhead box O3)
- NR3C1 (nuclear receptor subfamily 3 group C member 1)
- EPO (erythropoietin)
- CASP9 (caspase 9)
- ATP5F1A (ATP synthase F1 subunit alpha)
- POR (cytochrome p450 oxidoreductase)
- PCK2 (phosphoenolpyruvate carboxykinase 2, mitochondrial)
- SERPINF1 (serpin family F member 1)
- TGFB1 (transforming growth factor beta 1)
- CLDN1 (claudin 1)
- AXIN2 (axin 2)
- TDO2 (tryptophan 2,3-dioxygenase)
- SRD5A1 (steroid 5 alpha-reductase 1)
- TAT (tyrosine aminotransferase)
- PCNA (proliferating cell nuclear antigen)
- CFLAR (CASP8 and FADD like apoptosis regulator)
- ERRFI1 (ERBB receptor feedback inhibitor 1)
- TBX21 (T-box transcription factor 21)
